GOBP_SYNAPTONEMAL_COMPLEX_ORGANIZATION
Homo sapiens, MSigDB 2026.2.Hs, GO biological process

synaptonemal complex organization

Exact source: GO:0070193

Members (21):
C14orf39, SYCE3, SYCP2, HORMAD2, REDIC1, SHOC1, TRIP13, TEX11, SYCE1L, HORMAD1, C1orf146, MEIOC, SYCE2, SYCE1, TEX12, STAG3, TEX15, BAG6, P3H4, SYCP1, FBXO47
